Set: Left leg fat mass 23116 raw
Species: Homo sapiens
Database: Enrichr library UK Biobank GWAS v1
Set type: genes mapped to variants associated with a trait
Resource: https://www.ukbiobank.ac.uk/tag/gwas/

Genes (502):
NPC1, ANAPC7, VIRMA, GBE1, NUDT3, SLC39A11, ZNF19, FAM182B, LCORL, SLITRK6, ATP2B1, SIK3, ARHGAP1, UPK3B, GPX1, PCDH17, LINGO1, OR5V1, CGGBP1, AFF3, L3MBTL3, GNPDA2, PPP1CB, KCNT2, ANAPC4,
TMEM219, RMC1, SLC2A2, TAL1, TSNARE1, ITGAL, TTLL7, GABPB2, STXBP6, JADE2, POM121C, ZMIZ2, ESRP1, HTR1A, FPGT-TNNI3K, RABEP1, ZFP64, TMEM182, MAP2K1, NR4A3, PINX1, SULT1A2, RNF5, CPNE4, HS6ST3,
TSKU, KNTC1, ATP5MF-PTCD1, RBM26, SNX19, CDIN1, DNAJB4, TRPS1, FAIM2, MEX3A, SLC35E2B, SPRING1, ACVR2A, KRTAP9-2, ANAPC10, PARD3, ACO1, ETS2, SETD5, PURG, CALN1, KAT6B, ZEB2, SOX5, ASCL4,
ANKS1B, TTC12, TSHZ2, PCDH18, ETAA1, ZBTB38, RPTOR, PPARD, KLF14, CTBP2, HNF4G, NBAS, RASA2, DIAPH3, UNC5C, ZFHX4, GADD45G, MAPK14, BMAL1, NAALAD2, CARMIL1, HIF1AN, CELF1, EFNA5, MIB2,
UBTF, CELF2, RHOA, VIT, PRSS50, TAFA2, CRIM1, SOS2, DOCK3, PRKAR2A, GTF2IRD2B, TCEA3, RTN4RL1, TRIB1, ADGRL2, CDH20, NUDT12, MAFF, PDS5B, KANSL1, MEF2C, SCAND3, PACS1, PAX2, MED27,
HSD17B10, SLC6A4, STX1B, ITSN2, RASGRF1, AR, B3GAT1, POC5, RSU1, FAM220A, NFAT5, MC4R, ARHGAP15, HACE1, AXIN1, CDH13, DAXX, LINGO2, CIBAR1, BORCS7, FEZF1, TMEM60, WNK1, ADAMTSL3, NSUN3,
SLC16A7, TEX29, KMT5A, TRAF3, NIM1K, AKT3, CENPC, GRM4, CAVIN4, EBF2, IL27, CCND2, SLIT2, ADAMTS2, ADCY9, OLFM4, TMEM161B, PTBP2, YARS1, KLF16, ABHD14A, PKD1, MPPED2, SYT14, SCG3,
LRFN2, LYPLAL1, SCN2A, NEGR1, GATB, CDH11, TPTE2, HR, FAM13A, COX6A1, GPR137, CADPS2, HSD17B12, DPYD, GNA12, ATP6V0A2, BCL7A, DEFB112, MED13L, GPR26, ZFHX3, HUWE1, CAMTA1, AK5, STAG1,
IGF2BP1, USP4, ASXL3, SETBP1, AP3B1, PPARG, EDA2R, SLC37A1, ZFYVE1, KCNJ12, ADCY5, AKAP6, LIN7B, CDK6, PCSK1, AGER, ANKRD31, KCNMA1, TEF, CEP120, PPL, HMGB1, FRG1BP, JAKMIP3, AGAP1,
C4orf33, STK24, MACROD2, HIVEP3, NRP1, AADAT, UBE3D, SSBP2, SMAD3, GRP, TOPAZ1, ZNF664, ARHGEF26, NTNG1, PCDH8, LYZL4, IPO9, PRRC2A, RPS6KA5, PHC2, SNX11, PIK3C3, ARSJ, KDM2B, MAST3,
GOLGA2, FIBCD1, HOMEZ, ABHD17C, XXYLT1, CHFR, PDILT, PIAS4, CCNE1, OPRM1, PRMT6, SHTN1, BAG6, RELN, GIPR, RBM19, ANTXR2, SGO1, TMEM35A, TLR4, UBASH3B, DIDO1, RTN4, MYO19, LINC01556,
GTPBP2, SLC39A8, RAC1, PCDH9, NEDD1, UNC79, GPR52, PARD3B, NRXN3, ADH1B, TRIP12, CCDC85A, ZBTB7A, RABGAP1L, PHF2, ZMYM2, LONRF2, HLA-A, ADGRL3, ADCY3, MAGI2, MC3R, KIT, BCL11B, ZFAT,
RCC1L, GRIA1, DOCK11, MAML3, AGBL4, GNAT2, TRIM31, ZC3H4, ARL14EP, BDNF, PDE1C, GPR61, MUCL3, IL12RB1, H2BC6, DLG4, ILRUN, TMEM18, TOM1L1, HMBS, LRRIQ3, ZNF322, H2AC6, LMO3, BID,
BEND5, TEX10, CADM2, TFAP2B, ZBTB7C, PRMT2IP, FTO, RAB26, SCGN, RARB, MYO1E, MED23, FANCD2, DNAJC5, IQSEC1, MAN1A1, TTLL11, ADK, SEC16B, DCAF4, WWP2, ARL15, NECTIN2, CRH, HEY2,
ASIC2, MAST4, ID4, NLGN1, UBE2E3, DDX20, LUZP1, CADPS, MAP2K5, CHRDL1, TRIM66, MSRA, H4C6, PMFBP1, CCDC171, RGS12, SPHKAP, DMXL2, AUTS2, RC3H1, AGBL2, KLF3, TNKS, PATJ, STK33,
HCN4, BPTF, HIVEP1, COBLL1, CACNA2D2, BNC2, NBEA, DUSP6, ZHX3, SMARCC1, IGF1R, EPB41L4B, RANBP17, WSCD2, SRRM2, CACNA1C, MAD1L1, KCNK3, PEPD, CXXC5, PRKD1, RIT2, BRSK2, CRTC1, HRH4,
BRINP3, ALKAL2, ZNF165, DNAJC27, NFU1, YTHDF3, FHIT, IL13RA1, PDZRN4, GIT1, LMX1B, CRTAC1, MST1R, BCL2, SCYL1, TNRC6B, TCF7L2, FANCL, MLLT10, PSMD9, ZNF184, KCNB2, ERBB4, C12orf42, ERI1,
ADPGK, FLT3, GAK, ST7L, GALNT13, GMDS, BTD, SKAP1, SLC25A37, CADM1, ISL1, DACH2, MSANTD1, MDGA2, PDE4B, DDC, GATA4, NR2F1, OPTC, ZCCHC7, EIF3C, RALY, RERE, OTOL1, SYT16,
WBP2, FBXL17, SLC8A1, ZBTB7B, BLTP3A, BAIAP2L2, DLG2, EYS, CSMD2, TTC34, PKHD1, GRID1, KLC2, ARHGEF6, ALPK3, PHACTR1, KCNH2, CPS1, GINS1, GTF3A, EPHA3, DLK1, GP2, DMD, WDR11,
KCNH5, TUBB, POU3F3, HLA-DQB1, TMEFF2, TNRC6A, MMS22L, ARPP21, ZSCAN9, FOXO3, ETV5, SLCO3A1, ZBTB37, ULK4, ABHD5, SEL1L, GABRB3, TCF24, METTL4, YEATS2, LDLRAD4, POU6F2, DCAF8L2, XKR6, ARHGAP12,
GGNBP2, ADGRB2
